# TBX2 (T-box transcription factor 2)

Organism: Homo sapiens
Source: ChEA3 tissue library, hematopoietic
Content: genes co-expressed with the factor in samples of this tissue

Co-expressed genes (300):
HOXC5 PHOX2A TBX3 HAND2 RGS5 ELAVL4 DDC SFRP1 PHYHIPL FAM163B TLX2 MYCN SHC3 STMN2 MARCHF11 NRCAM CLVS2 SCG2 FAM167A MAB21L2 MAB21L1 GPR50 PRPH CH17-140K24.5 TAGLN3
HMX1 SLC18A3 HRH3 CNTFR ODAM TH CCND1 PTN VIP TRIM67 SYNPO2 HOXC8 ADAMTS19 MAP2 NEFL CPLX2 AC009336.19 INA HOXD4 TFAP2B SNAP91 GAP43 UNC5B CHGA NMNAT2
PCDHB4 L1CAM CHST8 PHF21B EDNRA PCDHB6 PRSS12 TUBB3 PLPPR5 HOXC4 CHRM2 DPYSL4 LGR5 FAIM2 MEX3A ADAMTS9 SYN2 GNAO1 VAX2 NEFM MTUS1 SLC6A15 TPBGL RP11-415I12.2 NSG2
CDK5R2 NKAIN1 PFN2 PCDHA8 ST8SIA2 TUB DKK1 HOXD9 FABP6 RIMS4 DOK4 RBFOX2 HOXD8 DQX1 C14orf132 MAP1B PHOX2B ANK2 KIF21A TWIST1 CELF3 KIF5C CNTN2 AC009014.3 SRRM3
IGSF9B UCHL1 SCRT2 CEND1 VGF TCEAL7 ASCL1 GRIA2 PLPPR4 PCDHA12 SLITRK6 INSRR INSM2 DDR2 IGFBP5 SCGN SNAP25 SCARF2 NACAD RTL5 RIMBP2 NCS1 GAL3ST3 KIF26B PDZD4
TEAD1 GREM1 MLLT11 HOXD3 CACNG7 XKR7 POPDC3 KLHL13 IGFBPL1 UNC5C RP11-656G20.1 SCG5 PCDHA11 SCRT1 ANTXR1 CBLN1 TMEM198 OLFM2 PCDHGC3 RGS4 RASL11B TRIO LRRTM1 FEV RAI2
DGKI SPATS1 JPH4 CHRNB2 PRRX2 KCNC1 CRABP2 B4GALNT1 EML5 TBX20 GRIN1 LPAR1 RET CLMP NES ADAM23 ARHGEF25 PCDHA2 TUBB2B GPRIN1 IL13RA2 KCNJ8 TMEM151B PDIA2 CAMSAP2
ATP1A3 CRMP1 LAMB1 ALCAM CDH24 DPT FAM222A PCDHAC2 OR5AO1P LRRC4B SYT4 MYO1B PCDH18 KCTD16 FERMT2 MARK1 KIAA0408 EMILIN1 BDKRB2 HR MACROH2A2 KCTD12 HSPA12A MXRA7 COL22A1
ABCD2 PRSS3 CCDC89 RP11-834C11.12 SNX7 ISL1 RNF112 GULP1 ACTL6B TCAF1 BCHE CSRNP3 DAB2IP PCDHGC4 GATA3 ETV1 SMAD6 HCN2 ATOH8 CPE CACNG4 XPR1 PCOLCE RP11-359E7.3 NPY2R
CEP44 TAFA5 ENAH IQCJ-SCHIP1 PCDHA14 UNC5A CNTN1 PCDHB10 LRRC17 TRIL DCHS1 SEZ6L2 C1QL4 MMP2 PDGFRB TBC1D16 LAMC1 NCAM1 PTMS RP3-403A15.5 KIF3C ELAVL3 DBN1 NYAP1 ZNF423
ATP2B3 PTPRN SMAD9 KCNQ2 FDCSP ELOVL4 ZNF536 MSANTD3-TMEFF1 DCX PLXNA1 APP PSD3 TRAM1L1 KIF26A B4GALNT4 NT5E EPB41L1 PLXNA4 SYT1 CCDC3 DIP2C TIMP2 CHRNA3 TM4SF4 PDLIM4
WNT5A GNG4 MTCL3 PRRX1 CAMKV RP11-746P2.3 RP11-178C3.8 KRTAP5-2 SPRY4 B3GNT9 NTM SLC7A2 CADM1 PCBP4 HOXC9 MXRA8 ENPP2 RTN1 FAM131C SHC1 FAM163A GAL SAMD11 TBX22 DCBLD2
